CBC2232 (AKAP8)
Homo sapiens, Harmonizome dataset NURSA Protein Complexes

Set type: protein complex
Association: protein-protein complex associations by identification of protein in complex recovered using IP-MS
Measurement: protein complex by immuno-precipitation followed by mass spectrometry

Genes (95):
ABCA3, ACTB, ACTC1, AKAP8, C2CD2, C4B, CAPRIN1, CCAR2, CLASP2, CNGA3, COX4I1, CSTF2T, CSTF3, DCD, DDX17, DDX5, DNAH1, DOCK11, DPY30, DSP, EEF1A1, EEF1A2, EOMES, EXOSC4, EXTL1,
F3, FLII, FNDC11, GIGYF2, GNA12, HDAC1, HELQ, HNRNPK, HNRNPM, HNRNPU, HNRNPUL1, HRNR, HSP90AA1, HSP90AB1, HSPA1B, HSPA1L, HSPA5, HSPA6, HSPA8, HSPB1, IARS1, IPO4, IQGAP1, KLHL7, LMNA,
LOC100130283, LOC647020, LRRFIP1, MAD1L1, MAP6, MKI67, MTA2, MYCBP, NAT1, NDRG1, NES, NPM1, NUCLEOLIN, NUMA1, PCBP3, PSMC2, RAI14, RECQL, RERE, RPL10A, RPLP0, SMARCE1, SMYD3, SP1, SPACA7,
STK10, SULF2, TACC2, TBC1D2, TFG, TK1, TOP2A, TOP2B, TRIM39, TRIP13, TTN, TUBA1B, TUBA3E, TUBB, TUBB2A, TUBB4B, TUBB6, VAX2, VIM, YWHAQ
